Organism: Schizosaccharomyces pombe
Source: PomBase single-locus phenotype annotations

Genes whose perturbation gives this phenotype (2):
- hat1 (histone acetyltransferase Hat1): hat1delta (deletion, cell growth assay) PMID:20404084
- stm1 (G-protein-coupled receptor Stm1): stm1delta (deletion, cell growth assay) PMID:11461899

Phenotype: normal growth on ammonia nitrogen source
A vegetative cell population growth phenotype in which cells grow normally (i.e. indistinguishably from wild type) in a medium containing ammonia as the nitrogen source.
Identifier: FYPO:0000242
Synonyms: normal cell population growth on ammonia nitrogen source; normal vegetative cell population growth on ammonia nitrogen source
Parent terms: is a normal vegetative cell population growth
